Panel: Intellectual disability syndromic and non-syndromic (part 7 of 10)
Species: Homo sapiens
Database: PanelApp Australia gene panels (green: diagnostic grade; amber: borderline; red: low evidence)
Description: This panel was created by merging the ID panels used by Genetic Health Queensland and by the Victorian Clinical Genetics Services. Discrepant gene classifications reviewed and resolved by Chirag Patel and Zornitza Stark. This is a consensus panel used by VCGS, GHQ and RMH. This panel has been compared against the Genomics England PanelApp Intellectual Disability panel, and all discrepancies have been resolved, with reciprocal reviews provided to Genomics England, 11/3/2020.
Parent terms: is a Neurology and neurodevelopmental disorders

Genes on the panel, continued:
- ABCC9: green, (both monoallelic and biallelic; Intellectual disability and myopathy syndrome, MIM# 619719; Hypertrichotic osteochondrodysplasia, MIM# 239850 Cantu syndrome)
- FGF3: red, (biallelic; Deafness, congenital with inner ear agenesis, microtia, and microdontia, MIM#610706)
- ARSL: green, (x-linked; Chondrodysplasia punctata, X-linked recessive, MIM# 302950) PMID:20301713
- TSEN2: green, (biallelic; Pontocerebellar hypoplasia type 2B, MIM# 612389) PMID:23562994 PMID:20952379
- ROGDI: green, (biallelic; Kohlschutter-Tonz syndrome, MIM# 226750) PMID:22424600 PMID:23086778
- NT5C2: green, (biallelic; Spastic paraplegia 45, autosomal recessive, MIM# 613162; MONDO:0013165) PMID:24482476 PMID:32153630
- CLCN4: green, (x-linked; Raynaud-Claes syndrome, MIM#300114; intellectual disability) PMID:27550844
- DDX39B: green, (monoallelic; neurodevelopmental disorder MONDO:0700092, DDX39B-related) PMID:39918047
- CDKN1C (cyclin dependent kinase inhibitor 1C): amber, (monoallelic; IMAGE syndrome, MIM# 614732)
- GTF3C5: green, (biallelic; neurodevelopmental disorder MONDO:0700092, GTF3C5-related) PMID:38520561 PMID:35503477
- XPOT: green, (biallelic; Syndromic disease, MONDO:0002254)
- USP27X (ubiquitin specific peptidase 27 X-linked): green, (x-linked; Intellectual disability, X-linked 105, MIM#300984) PMID:25644381 PMID:38182161
- WDR91: green, (biallelic; Complex neurodevelopmental disorder MONDO:0100038) PMID:32732226 PMID:38041506
- ZBTB47: green, (monoallelic; Neurodevelopmental disorder (MONDO#0700092), ZBTB47-related) PMID:37743782
- FTCD (formimidoyltransferase cyclodeaminase): amber, (biallelic; Glutamate formiminotransferase deficiency MIM#229100) PMID:29178637
- PCNT (pericentrin): amber, (biallelic; Microcephalic osteodysplastic primordial dwarfism, type II MIM#210720) PMID:34978779
- CEP164: green, (biallelic; Bardet-Biedl syndrome; Nephronophthisis 15, MIM# 614845) PMID:34132027 PMID:34013113
- PYGL: red, (biallelic; Glycogen storage disease VI, MIM#232700)
- SETD5 (SET domain containing 5): green, (monoallelic; Intellectual disability, autosomal dominant 23 (MIM # 615761)) PMID:29484850
- CEP76 (centrosomal protein 76): green, (biallelic; complex neurodevelopmental disorder MONDO:0100038; Joubert syndrome)
- EPRS1: green, (biallelic; Leukodystrophy, hypomyelinating, 15 (MIM#617951))
- SMARCC2: green, (monoallelic; Coffin-Siris syndrome 8; OMIM #618362)
- AP4B1: green, (biallelic; Spastic paraplegia 47, autosomal recessive, MIM# 614066) PMID:21620353 PMID:22290197
- ANKS1B: green, (monoallelic; neurodevelopmental disorder MONDO:0700092 ANKS1B related) PMID:38129387
- KRAS: green, (monoallelic; Noonan syndrome 3, MIM# 609942; Cardiofaciocutaneous syndrome 2, MIM# 615278) PMID:21797849 PMID:16474404
- MED11: green, (biallelic; Neurodegeneration with developmental delay, early respiratory failure, myoclonic seizures, and brain abnormalities, MIM# 620327) PMID:36001086
- TCP1: green, (monoallelic; Intellectual developmental disorder with polymicrogyria and seizures, MIM# 621021) PMID:39480921
- ACOX1: green, (both monoallelic and biallelic; Peroxisomal acyl-CoA oxidase deficiency, MIM# 264470; Mitchell syndrome, MIM# 618960) PMID:32169171 PMID:17458872
- ZNF407: amber, (both monoallelic and biallelic; SIMHA syndrome, MIM# 619557; Global developmental delay) PMID:24907849 PMID:32737394
- STAC3: red, (biallelic; Myopathy, congenital, Baily-Bloch; OMIM #255995)
- KIF21A: amber, (monoallelic; Fibrosis of extraocular muscles, congenital, 1/3B, MIM#135700) PMID:37921537 PMID:39643435
- VPS16: green, (biallelic; mucopolysaccharidosis-like disorder, VPS16-related MONDO#0100365) PMID:33938619 PMID:34013567
- RDH11 (retinol dehydrogenase 11): green, (biallelic; Retinal dystrophy, juvenile cataracts, and short stature syndrome, MIM# 616108) PMID:24916380 PMID:15634683
- ERGIC3: amber, (biallelic; Intellectual disability) PMID:33710394 PMID:31585110
- KLHL20: green, (monoallelic; Neurodevelopmental disorder with early-onset seizures, facial dysmorphism, and behavioral abnormalities, MIM# 621390)
- CACNA1C (calcium voltage-gated channel subunit alpha1 C): green, (monoallelic; Neurodevelopmental disorder with hypotonia, language delay, and skeletal defects with or without seizures, MIM# 620029) PMID:34163037
- TGIF1: green, (monoallelic; Holoprosencephaly 4, MIM# 142946; MONDO:0007734) PMID:10835638 PMID:16323008
- MID1: green, (x-linked; X-linked Opitz G/BBB syndrome MONDO:0010222)
- TPK1: red, (biallelic; Thiamine metabolism dysfunction syndrome 5 (episodic encephalopathy type), MIM# 614458)
- PLAA: green, (biallelic; Neurodevelopmental disorder with progressive microcephaly, spasticity, and brain anomalies, MIM# 617527) PMID:28007986 PMID:28413018
- AIRIM: green, (biallelic; Neurodevelopmental disorder, MONDO:0700092, C1orf109-related) PMID:40760247
- STAG1: green, (monoallelic; Mental retardation, autosomal dominant 47, MIM# 617635) PMID:28119487 PMID:34440290
- CSF1R: amber, (biallelic; Brain abnormalities, neurodegeneration, and dysosteosclerosis, MIM# 618476; BANDDOS) PMID:30982609 PMID:33749994
- BRF1: green, (biallelic; Cerebellofaciodental syndrome, MIM# 616202) PMID:25561519 PMID:25561519
- SLC4A4: green, (biallelic; Renal tubular acidosis, proximal, with ocular abnormalities MIM#604278) PMID:29914390 PMID:11274232
- SCN2A: green, (monoallelic; Developmental and epileptic encephalopathy 11, MIM#	613721) PMID:31230762 PMID:31904126
- FICD: amber, (biallelic; Neurodevelopmental disorder, FICD-related (MONDO#0700092)) PMID:36704923
- HUWE1: green, (x-linked; Mental retardation, X-linked syndromic, Turner type)
- HNRNPK: green, (monoallelic; neurodevelopmental disorder-craniofacial dysmorphism-cardiac defect-hip dysplasia syndrome (Au-Kline syndrome) MONDO:0018681)
- TRMT1L: red, (biallelic; Neurodevelopmental disorder, MONDO:0700092, TRMT1L-related) PMID:39786990
- TRAPPC2L: green, (biallelic; Neurodevelopmental disorder - MONDO:0700092, TRAPPC2L-related) PMID:36849228 PMID:32843486
- SYTL4: amber, (x-linked; Neurodevelopmental disorder, MONDO:0700092, SYTL4-related) PMID:42531028
- INTS13: green, (biallelic; Oral-facial-digital syndrome, MONDO:0015375, INTS13-related)
- RTEL1: green, (biallelic; Dyskeratosis congenita, autosomal recessive 5, MIM#615190)
- THAP1: red, (monoallelic; Dystonia 6, torsion; OMIM #602629)
- POMGNT1: green, (biallelic; myopathy caused by variation in POMGNT1 MONDO:0700068)
- GBA1: amber, (biallelic; Gaucher disease, type II 230900)
- RAC3: green, (monoallelic; Neurodevelopmental disorder with structural brain anomalies and dysmorphic facies, MIM#618577) PMID:30293988 PMID:29276006
- NLGN1: amber, (monoallelic; Neurodevelopmental disorder, MONDO:0700092; autism, susceptibility to, 20, MONDO:0030004) PMID:38739110
- NDUFS6: amber, (biallelic; Mitochondrial complex I deficiency, nuclear type 9, MIM#618232) PMID:15372108 PMID:19259137
- EIF2B4: red, (biallelic; Leukoencephalopathy with vanishing white matter, MIM#603896)
- ARFGEF1: green, (monoallelic; Developmental delay, impaired speech, and behavioral abnormalities, MIM# 619964) PMID:34113008
- ARHGEF2: red, (biallelic; neurodevelopmental disorder with midbrain and hindbrain malformations MONDO:0056797) PMID:28453519
- UBTF: green, (monoallelic; Neurodegeneration, childhood-onset, with brain atrophy, MIM# 617672; MONDO:0044701) PMID:28777933 PMID:29300972
- TAF8: green, (biallelic; Neurodevelopmental disorder with severe motor impairment, absent language, cerebral hypomyelination, and brain atrophy, MIM# 619972) PMID:35759269
- ESRRG: green, (monoallelic; Movement disorder, congenital nonprogressive, with ataxia and eye movement abnormalities, MIM# 621639) PMID:41265451
- PC: green, (biallelic; Pyruvate carboxylase deficiency - MIM#266150) PMID:9585612 PMID:12112657
- SGSH: green, (biallelic; Mucopolysaccharidosis type IIIA (Sanfilippo A), MIM# 252900; MONDO:0009655) PMID:7493035 PMID:9158154
- WDR44: green, (x-linked; Ciliopathy, MONDO:0005308, WDR44-related) PMID:38191484
- PIGN: green, (biallelic; Multiple congenital anomalies-hypotonia-seizures syndrome 1, MIM# 614080, MONDO:0013563) PMID:21493957 PMID:24253414
- SEPTIN2: green, (monoallelic; Neurodevelopmental disorder, MONDO:0700092, SEPTIN2-related) PMID:41408595
- GNAI2: green, (monoallelic; Syndromic disease MONDO:0002254, GNAI2-related) PMID:31036916 PMID:40926810
- POP1: red, (biallelic; Anauxetic dysplasia 2, MIM#617396) PMID:38351533
- PTPN11: green, (monoallelic; Noonan syndrome 1, MIM#163950 AD; LEOPARD syndrome 1, 151100 AD (for reporting use Noonan syndrome with multiple lentigines)) PMID:11992261 PMID:21533187
- ERCC4: red, (biallelic; Xeroderma pigmentosum, group F, MIM#278760; XFE progeroid syndrome, MIM# 610965)
- COPB1: green, (biallelic; Baralle-Macken syndrome, MIM# 619255) PMID:33632302 PMID:40396222
- UBE2I: amber, (biallelic; Neurodevelopmental disorder, MONDO:0700092, UBE2I-related)
- ODC1: green, (monoallelic; Neurodevelopmental disorder with alopecia and brain imaging abnormalities (NEDABIA), MIM#619075) PMID:30475435 PMID:30239107
- PSMF1: green, (biallelic; Neurodegeneration, childhood-onset, with movement disorders, cognitive decline, and brain abnormalities, MIM# 621694) PMID:41986367
- RFX7: green, (monoallelic; Intellectual developmental disorder, autosomal dominant 71, with behavioral abnormalities, MIM# 620330)
- STAT5B: red, (biallelic; Growth hormone insensitivity with immunodeficiency; OMIM #245590)
- UPF1 (UPF1 RNA helicase and ATPase): green, (monoallelic; neurodevelopmental disorder, MONDO:0700092, UPF1-related) PMID:33057194
- IL1RAPL1: green, (x-linked; Intellectual developmental disorder, X-linked 21 MIM#300143) PMID:34452636 PMID:27470653
- MAN1B1: green, (biallelic; Mental retardation, autosomal recessive 15, MIM#614202)
- SIL1: green, (biallelic; Marinesco-Sjogren syndrome (MIM#248800)) PMID:24176978 PMID:16282977
- PHF6: green, (x-linked; Borjeson-Forssman-Lehmann syndrome, MIM# 301900) PMID:16912705
- MIS18BP1: red, (monoallelic; Cornelia de Lange syndrome (MONDO:0016033))
- TBL1XR1: green, (monoallelic; Mental retardation, autosomal dominant 41, MIM# 616944; Pierpont syndrome, MIM# 602342) PMID:26769062 PMID:30365874
- ABCB7: amber, (x-linked; Anaemia, sideroblastic, with ataxia, MIM# 301310) PMID:11050011 PMID:26242992
- SIAH1: green, (monoallelic; Buratti-Harel syndrome, MIM# 619314; Developmental delay) PMID:32430360
- SLC6A3: green, (biallelic; Parkinsonism-dystonia, infantile, 1, MIM# 613135) PMID:21112253
- ARCN1 (archain 1 coat protein complex I subunit delta): green, (monoallelic; Short stature, rhizomelic, with microcephaly, micrognathia, and developmental delay (MIM#617164)) PMID:27476655 PMID:33154040
- ELMOD1 (ELMO domain containing 1): red, (biallelic; Neurodevelopmental disorder MONDO:0700092,ELMOD1-related) PMID:31327155
- PDE6D: green, (biallelic; Joubert syndrome 22, MIM#615665) PMID:24166846 PMID:30423442
- TMLHE: red, (x-linked; {Autism, susceptibility to, X-linked 6} 300872) PMID:21865298
- CHD7: green, (monoallelic; CHARGE syndrome, MIM# 214800)
- DOCK6: green, (biallelic; Adams-Oliver syndrome 2, MIM#614219)
- DOCK7: green, (biallelic; Developmental and epileptic encephalopathy 23 MIM#615859; MONDO:0014371) PMID:24814191 PMID:30771731
- LMBRD1: green, (biallelic; Methylmalonic aciduria and homocystinuria, cblF type, MIM# 277380)
- TRIP13: amber, (biallelic; Mosaic variegated aneuploidy syndrome 3, MIM# 617598) PMID:28553959
- DROSHA: amber, (monoallelic; Neurodevelopmental disorder (MONDO#0700092), DROSHA-related) PMID:35405010
- OPA3: green, (both monoallelic and biallelic (but biallelic mutations cause a more severe disease form); 3-methylglutaconic aciduria, type III (MGA3) (MIM#258501), AR; Optic atrophy 3 with cataract (MIM#165300), AD) PMID:25159689 PMID:31119193
- MLC1: green, (biallelic; Megalencephalic leukoencephalopathy with subcortical cysts (MIM#604004)) PMID:11254442 PMID:18757878
- COG5: green, (biallelic; Congenital disorder of glycosylation, type IIi, MIM# 613612) PMID:23228021 PMID:31572517
- MTHFS: green, (biallelic; Neurodevelopmental disorder with microcephaly, epilepsy, and hypomyelination, 618367) PMID:30031689 PMID:31844630
- TARS1: amber, (biallelic; Trichothiodystrophy 7, nonphotosensitive; OMIM #618546)
- ASMT: red, (unknown) PMID:21251267
- AFF4: green, (monoallelic; CHOPS syndrome, MIM#616368; MONDO:0014609) PMID:25730767 PMID:33248856
- HEATR3: amber, (biallelic; Bone marrow failure, short stature, facial and acromelic dysmorphic features, and mild intellectual disability; Diamond-Blackfan anaemia 21, MIM# 620072)
- CACHD1: green, (biallelic; syndromic complex neurodevelopmental disorder MONDO:0800439)
- ITGA7: amber, (biallelic; Muscular dystrophy, congenital, due to ITGA7 deficiency, MIM# 613204) PMID:9590299
- KANK1: red, (monoallelic; Cerebral palsy, spastic quadriplegic, 2, MIM#612900) PMID:16301218 PMID:30684669
- RNU4-2: green, (both monoallelic and biallelic; Neurodevelopmental disorder with hypotonia, brain anomalies, distinctive facies, and absent language, MIM# 620851) PMID:38991538 PMID:40297424
- UMPS: green, (biallelic; Orotic aciduria MIM# 258900) PMID:9042911 PMID:33489760
- ZNF804A: red, (unknown)
- SLC35F1: amber, (monoallelic; Neurodevelopmental disorder, MONDO:0700092, SLC35F1-associated; Rett-like syndrome) PMID:33821533
- MTRR (5-methyltetrahydrofolate-homocysteine methyltransferase reductase): green, (biallelic; Homocystinuria-megaloblastic anaemia, cbl E type, MIM# 236270) PMID:12555939 PMID:15714522
- PRX (periaxin): red, (biallelic; Charcot-Marie-Tooth disease, type 4F, MIM#614895)
- SNF8: green, (biallelic; Developmental and epileptic encephalopathy 115, MIM#620783; Neurodevelopmental disorder plus optic atrophy, MIM# 620784) PMID:38423010
- ZCCHC12: red, (unknown)
- ATP6AP1: green, (x-linked; Immunodeficiency 47, MIM#300972) PMID:27231034
- CRNKL1: green, (monoallelic; complex neurodevelopmental disorder MONDO:0100038) PMID:40857589
- EXOC2: amber, (biallelic; Neurodevelopmental disorder with dysmorphic facies and cerebellar hypoplasia, MIM# 619306; Global developmental delay) PMID:32639540
- PEX16: green, (biallelic; Peroxisome biogenesis disorder 8A (Zellweger) MIM#614876; Peroxisome biogenesis disorder 8B MIM#614877) PMID:20301621
- MT-TV: green, (mitochondrial; Mitochondrial disease (MONDO:0044970), MT-TV-related) PMID:9450773 PMID:12056939
- ETHE1: green, (biallelic; Ethylmalonic encephalopathy , MIM#602473) PMID:14732903 PMID:28933811
- RXYLT1 (ribitol xylosyltransferase 1): green, (biallelic; Muscular dystrophy-dystroglycanopathy (congenital with brain and eye anomalies), type A, 10, MIM# 615041) PMID:23217329 PMID:23519211
- DIP2B: red, (monoallelic; Mental retardation, FRA12A type, MIM# 136630) PMID:17236128 PMID:33688487
- SMPD4 (sphingomyelin phosphodiesterase 4): green, (biallelic; Severe neurodevelopmental delay, microcephaly, arthrogryposis) PMID:31495489
- LIAS: green, (biallelic; Hyperglycinemia, lactic acidosis, and seizures, MIM#614462) PMID:24334290 PMID:22152680
- YKT6: amber, (biallelic; Syndromic disease, MONDO:0002254, YKT6-related) PMID:38522068
- MAST4: green, (monoallelic; neurodevelopmental disorder MONDO:0700092, MAST4-related) PMID:36910266 PMID:33057194
- PABPC1: green, (monoallelic; Neurodevelopmental disorder, PABPC1-related (MONDO#0700092))
- CCT6A (chaperonin containing TCP1 subunit 6A): green, (monoallelic; neurodevelopmental disorder MONDO:0700092, CCT6A-related) PMID:39480921
- NOTCH3: green, (biallelic; neurodevelopmental disorder MONDO:0700092, NOTCH3-related; Cerebral arteriopathy with subcortical infarcts and leukoencephalopathy 1, MIM#125310)
- UGGT1: green, (biallelic; Congenital disorder of glycosylation, type IICC, MIM# 621381)
- DSE (dermatan sulfate epimerase): red, (biallelic; Ehlers-Danlos syndrome, musculocontractural type 2, MIM#615539)
- WDR62: green, (biallelic; Microcephaly 2, primary, autosomal recessive, with or without cortical malformations, MIM# 604317; MONDO:0011435) PMID:20890279 PMID:20729831
- RAB3GAP2: green, (biallelic; Martsolf syndrome (MIM212720); Warburg micro syndrome 2 (MIM#614225)) PMID:23420520 PMID:32376645
- ASPA: green, (biallelic; Canavan disease MIM#271900)
- CACNA2D1: amber, (biallelic; Developmental and epileptic encephalopathy 110, MIM# 620149) PMID:35293990
- CC2D2A (coiled-coil and C2 domain containing 2A): green, (biallelic; COACH syndrome 2, MIM# 619111; Joubert syndrome 9, MIM#612285)
- SAMD9L: red, (monoallelic; Intellectual disability) PMID:33710394
- CDK6 (cyclin dependent kinase 6): green, (biallelic; Microcephaly 12, primary, autosomal recessive, MONDO:0014484) PMID:23918663 PMID:40801391
- TRIO: green, (monoallelic; Mental retardation, autosomal dominant 44, MIM# 617061) PMID:26721934 PMID:32109419
- STRADA (STE20 related adaptor alpha): green, (biallelic; Polyhydramnios, megalencephaly, and symptomatic epilepsy, MIM#	611087) PMID:17522105 PMID:27170158
- UPB1: green, (biallelic; Beta-ureidopropionase deficiency, OMIM #613161) PMID:27604308 PMID:24526388
- RBMX: green, (x-linked; Intellectual developmental disorder, syndromic 11, Shashi type, MIM#300238; Gustavson syndrome, MIM# 309555) PMID:25256757 PMID:34260915
- COG6: green, (biallelic; Congenital disorder of glycosylation, type Iil, MIM#614576)
- MAPK1: green, (monoallelic; Noonan syndrome 13, MIM#619087; Global developmental delay) PMID:32721402
- ERF: green, (monoallelic; Chitayat syndrome, MIM#617180; Craniosynostosis 4, MIM#600775)
- USP14: amber, (biallelic; Syndromic disease MONDO:0002254, USP14-related) PMID:38469793 PMID:35066879
- NCKAP1: green, (monoallelic; Neurodevelopmental disorder (MONDO#0700092) , NCKAP1-related) PMID:33157009
- CLTC (clathrin heavy chain): green, (monoallelic; Mental retardation, autosomal dominant 56, MIM# 617854) PMID:29100083 PMID:26822784
- NOP58: red, (biallelic; Neurodevelopmental disorder, MONDO:0700092, NOP58-related) PMID:41383020
- HTRA2: green, (biallelic; 3-methylglutaconic aciduria type 8 MONDO:0044723) PMID:27208207 PMID:27696117
- SCAMP5 (secretory carrier membrane protein 5): green, (monoallelic; Neurodevelopmental disorder, MONDO:0700092, SCAMP5-related) PMID:33390987
- BORCS5: green, (biallelic; Lysosomal storage disease, MONDO:0002561, BORCS5-related) PMID:40385417
- RSRC1: green, (biallelic; Intellectual developmental disorder, autosomal recessive 70, MIM#	618402) PMID:28640246 PMID:29522154
- TP63: red, (monoallelic; TP63-related ectodermal dysplasia spectrum with limb and orofacial malformations, MONDO:1040001)
- ACSL4: green, (x-linked; Mental retardation, X-linked 63, MIM# 300387 XLD) PMID:11889465 PMID:12525535
- ALDOB: red, (biallelic; Fructose intolerance, hereditary, MIM#229600)
- CREBBP: green, (monoallelic; Rubinstein-Taybi syndrome 1, MIM# 180849; Menke-Hennekam syndrome 1, MIM# 618332) PMID:10699051 PMID:17855048
- TUSC3 (tumor suppressor candidate 3): green, (biallelic; Mental retardation, autosomal recessive 7, MIM# 611093, MONDO:0012615; TUSC3-CDG (Disorders of protein N-glycosylation)) PMID:18452889 PMID:18455129
- SEPHS1: green, (monoallelic; Ververi-Brady syndrome 2, MIM# 621325) PMID:38531365
- RPS6KC1: green, (biallelic; Neurodevelopmental disorder with spasticity, thin corpus callosum, and decreased brain white matter, MIM# 621460) PMID:41130203
- CYC1: red, (biallelic; Mitochondrial complex III deficiency, nuclear type 6 MIM#615453) PMID:23910460 PMID:34252606
- ASTN2: amber, (both monoallelic and biallelic; Neurodevelopmental disorder, MONDO:0700092, ASTN2-related) PMID:28940097 PMID:34412080
- ADK: green, (biallelic; Hypermethioninemia due to adenosine kinase deficiency, MIM# 614300) PMID:21963049 PMID:17120046
- CBX1: green, (monoallelic; Neurodevelopmental disorder (MONDO#0700092), CBX1-related)
- RAB1A: green, (monoallelic; neurodevelopmental disorder MONDO:0700092, RAB1A-related) PMID:37924809 PMID:38091987
- FLVCR1: green, (biallelic; neurodevelopmental disorder MONDO:0700092, FLVCR1-related) PMID:39306721
- GORAB: amber, (biallelic; Geroderma osteodysplasticum, MIM#231070)
- TMEM63B: green, (both monoallelic and biallelic; Developmental and epileptic encephalopathy 118, MIM# 621250; Lung-brain developmental disorder, MIM# 621645) PMID:37421948 PMID:42259295
- LNPK: green, (biallelic; Neurodevelopmental disorder with epilepsy and hypoplasia of the corpus callosum, MIM# 618090) PMID:30032983 PMID:35599435
- PORCN: green, (x-linked; focal dermal hypoplasia MONDO:0010592) PMID:20301712
- POLR3K: green, (biallelic; POLR3-related leukodystrophy MONDO:0700282) PMID:30584594
- CCDC78: amber, (monoallelic; Centronuclear myopathy 4, MIM#614807) PMID:22818856
- NHS: green, (x-linked; Nance-Horan syndrome - MIM#302350; Cataract 40, X-linked - MIM#302200) PMID:31755796 PMID:25266737
- CARS2: green, (biallelic; Combined oxidative phosphorylation deficiency 27, MIM#616672) PMID:30139652 PMID:25787132
- TECR: red, (biallelic; Mental retardation, autosomal recessive, MIM#614020) PMID:21212097
- UBR4: red, (monoallelic; Episodic ataxia) PMID:29062094 PMID:23982692
- CBL (Cbl proto-oncogene): green, (monoallelic; CBL-related disorder MONDO:0013308) PMID:20694012 PMID:20543203
- MKS1 (MKS transition zone complex subunit 1): green, (biallelic; Joubert syndrome 28, MIM# 617121; MONDO:0014928) PMID:17377820 PMID:24886560
- NAPB: green, (biallelic; Developmental and epileptic encephalopathy 107 MIM#620033) PMID:26235277 PMID:28097321
- FEM1C (fem-1 homolog C): amber, (monoallelic; Neurodevelopmental disorder, FEM1C-related MONDO:0700092) PMID:36336956 PMID:28135719
- FAT4: green, (biallelic; Hennekam syndrome MONDO:0016256; van Maldergem syndrome MONDO:0017813) PMID:29681106
- CCDC93: red, (biallelic; Ritscher-Schinzel syndrome, MONDO:0019078, CCDC93-related)
- ANK3: green, (both monoallelic and biallelic; Mental retardation, autosomal recessive, 37 615493; Intellectual disability, autosomal dominant) PMID:23390136 PMID:28687526
- ALG3: green, (biallelic; Congenital disorder of glycosylation, type Id, MIM# 601110) PMID:31067009
- PROSER1: red, (biallelic; Syndromic disease MONDO:0002254, PROSER1-related; Developmental delay, hypotonia, seizures, failure-to-thrive, strabismus, drooling, recurrent otitis media, hea)
- EFNB2: red, (monoallelic; Intellectual disability and congenital abnormalities) PMID:29508392
- FOXP2: green, (monoallelic; Speech-language disorder-1, MIM# 602081) PMID:15877281 PMID:15983371
- LTBP1: green, (biallelic; Cutis laxa, autosomal recessive, type IIE MIM#619451) PMID:33991472
- MAP1B: green, (monoallelic; Intellectual disability; seizures) PMID:31317654 PMID:30150678
- GABRG1 (gamma-aminobutyric acid type A receptor subunit gamma1): red, (monoallelic; Developmental and epileptic encephalopathy MONDO:0100062) PMID:36121006
- NFE2L1: red, (monoallelic; Syndromic disease, MONDO:0002254) PMID:35112409
- DUOXA2: red, (biallelic; Thyroid dyshormonogenesis 5, MIM#274900)
- SLC35A1: amber, (biallelic; Congenital disorder of glycosylation, type IIf, MIM# 603585) PMID:28856833 PMID:23873973
- CA8: green, (biallelic; Cerebellar ataxia and mental retardation with or without quadrupedal locomotion 3, MIM#613227) PMID:21937992 PMID:19461874
- NDUFAF4: amber, (biallelic; Mitochondrial complex I deficiency, nuclear type 15, MIM#618237) PMID:18179882 PMID:28853723
- TKFC: amber, (biallelic; Triokinase and FMN cyclase deficiency syndrome, MIM#618805; Developmental delay) PMID:32004446
- SHANK1: green, (monoallelic; Neurodevelopmental disorder, MONDO:0700092, SHANK1-related) PMID:22503632 PMID:25188300
- MPLKIP: green, (biallelic; Trichothiodystrophy 4, nonphotosensitive, MIM# 234050; MONDO:0021013) PMID:15645389 PMID:16977596
- HNRNPH2: green, (x-linked; Intellectual developmental disorder, X-linked, syndromic, Bain type MIM#300986) PMID:34907471 PMID:33728377
- GEMIN5: green, (biallelic; Neurodevelopmental disorder with cerebellar atrophy and motor dysfunction, MIM#	619333) PMID:33963192
- EIPR1: green, (biallelic; Neurodevelopmental disorder with spasticity, hypoplasia of the corpus callosum, and recurrent infections, MIM# 621622) PMID:41058046
- RAX (retina and anterior neural fold homeobox): red, (biallelic; MICROPHTHALMIA, ISOLATED 3; MCOP3) PMID:30762128 PMID:24033328
- INTS8 (integrator complex subunit 8): red, (biallelic; Neurodevelopmental disorder with cerebellar hypoplasia and spasticity, MIM# 618572) PMID:28542170
- WDR81: green, (biallelic; Cerebellar ataxia, mental retardation, and dysequilibrium syndrome 2, 610185; Hydrocephalus, congenital, 3, with brain anomalies, 617967) PMID:21885617 PMID:28556411
- RNASET2: green, (biallelic; Leukoencephalopathy, cystic, without megalencephaly, MIM# 612951) PMID:31349848 PMID:19525954
- SPTLC1 (serine palmitoyltransferase long chain base subunit 1): red, (monoallelic; Neuropathy, hereditary sensory and autonomic, type IA; OMIM #162400)
- ALX3: amber, (biallelic; Frontonasal dysplasia 1, MIM#136760) PMID:19409524
- NDUFAF5: amber, (biallelic; Mitochondrial complex I deficiency, nuclear type 16, MIM# 618238) PMID:19542079 PMID:21607760
- TFAP2A: red, (monoallelic; Branchiooculofacial syndrome; OMIM #113620)
- CSDE1: green, (monoallelic; Neurodevelopmental disorder, MONDO:0700092, CSDE1-related) PMID:31579823
- INPP4A (inositol polyphosphate-4-phosphatase type I A): green, (biallelic; Neurodevelopmental disorder with growth impairment, quadriparesis, and poor or absent speech, MIM# 621354) PMID:31978615 PMID:31938306
- MTMR2: red, (biallelic; Charcot-Marie-Tooth disease, type 4B1; OMIM #601382)
- NR2F2: green, (monoallelic; Syndromic disease, MONDO:0002254, NR2F2-related) PMID:29478779 PMID:29663647
- TH: green, (biallelic; Segawa syndrome, recessive MIM#605407) PMID:22815559 PMID:11196107
- CNOT1: green, (monoallelic; Vissers-Bodmer syndrome, MIM#619033; Holoprosencephaly 12, with or without pancreatic agenesis	618500) PMID:31006510 PMID:21679367
- TBR1: green, (monoallelic; Intellectual developmental disorder with autism and speech delay, MIM# 606053) PMID:25232744 PMID:30250039
- CHRNA4: red, (monoallelic; Epilepsy, nocturnal frontal lobe, 1, MIM# 600513) PMID:14623738
- TUBB4A: green, (monoallelic; hypomyelinating leukodystrophy 6 MONDO:0012905) PMID:37529938 PMID:35661708
- P4HTM: green, (biallelic; Hypotonia, hypoventilation, impaired intellectual development, dysautonomia, epilepsy, and eye abnormalities; OMIM #618493) PMID:30940925
- MED16: green, (biallelic; Guillouet-Gordon syndrome MIM#621220) PMID:40081376
- CDH11: green, (both monoallelic and biallelic; Elsahy-Waters syndrome, MIM# 211380; Teebi hypertelorism syndrome) PMID:33811546 PMID:27431290
- GRIA2: green, (monoallelic; Neurodevelopmental disorder with language impairment and behavioral abnormalities, MIM# 618917)
- EIF4A2: green, (both monoallelic and biallelic; Neurodevelopmental disorder with hypotonia and speech delay, with or without seizures, MIM# 620455)
- CRLF1: red, (biallelic; Cold-induced sweating syndrome 1, MIM#272430)
- SCN9A: red, (both monoallelic and biallelic; Epilepsy, generalized, with febrile seizures plus, type 7, MIM#613863; HSAN2D, autosomal recessive, MIM#243000)
- TRAPPC6B: green, (biallelic; Neurodevelopmental disorder with microcephaly, epilepsy, and brain atrophy, MIM# 617862) PMID:28626029 PMID:28397838
- XPNPEP3: red, (biallelic; Nephronophthisis-like nephropathy 1, OMIM #613159) PMID:20179356
- MET: red, (monoallelic; complex neurodevelopmental disorder, MONDO:0100038)
- POMT1: green, (biallelic; myopathy caused by variation in POMT1 MONDO:0700070)
- WDTC1: amber, (monoallelic; Neurodevelopmental disorder MONDO:0700092, WDTC1-related) PMID:41793087
- TXNIP: amber, (biallelic; Metabolic disease MONDO:0005066, TXNIP-related) PMID:41116060 PMID:30755400
- SOD1: green, (biallelic; Spastic tetraplegia and axial hypotonia, progressive, MIM#618598) PMID:31332433
- PSAP: green, (biallelic; Metachromatic leukodystrophy due to SAP-b deficiency, MIM#249900)
- SAMD9: green, (monoallelic; MIRAGE Syndrome, MIM#617053) PMID:27182967 PMID:34659124
- SON: green, (monoallelic; ZTTK syndrome, MIM# 617140) PMID:27545680 PMID:27545676
- PFAS: amber, (biallelic; Inborn error of metabolism, MONDO:0019052, PFAS-related) PMID:40421664
- NUAK1: amber, (biallelic; Syndromic disease, MONDO: 0002254)
- CHKA: green, (biallelic; Neurodevelopmental disorder with microcephaly, movement abnormalities, and seizures, MIM#620023) PMID:35202461
- DDX6: green, (monoallelic; Intellectual developmental disorder with impaired language and dysmorphic facies, MIM#618653)
- PIK3R2: green, (monoallelic; Megalencephaly-polymicrogyria-polydactyly-hydrocephalus syndrome 1, MIM# 603387) PMID:22729224 PMID:23745724
- SHROOM4: red, (x-linked; Stocco dos Santos X-linked mental retardation syndrome, 300434; Intellectual disability) PMID:16249884 PMID:26740508
- HCN2: green, (both monoallelic and biallelic; Neurodevelopmental disorder (MONDO#0700092), HCN2-related; Generalized epilepsy with febrile seizures plus, type 11, MIM# 602477)
- ADARB1: green, (biallelic; Neurodevelopmental disorder with hypotonia, microcephaly, and seizures, 618862; Intellectual disability) PMID:32220291 PMID:32719099
- PLXNB2: green, (biallelic; Syndromic disease MONDO:0002254, PLXNB2 -related)
- SLC38A3: green, (biallelic; Developmental and epileptic encephalopathy 102, MIM# 619881) PMID:34605855
- CIC: green, (monoallelic; Intellectual developmental disorder, autosomal dominant 45 MIM#617600) PMID:28288114 PMID:21076407
- ELAVL2: green, (monoallelic; Neurodevelopmental disorder, MONDO:0700092, ELAVL2-related) PMID:42556336
- GAP43: red, (monoallelic; neurodevelopmental disorder, MONDO:0700092, GAP43-related) PMID:39738362
- GCDH: green, (biallelic; Glutaric aciduria, type I MIM#231670)
- OTC: green, (x-linked; Ornithine transcarbamylase deficiency, MIM#311250)
- TRAPPC10: green, (biallelic; Neurodevelopmental disorder with microcephaly, short stature, and speech delay, MIM# 620027) PMID:30167849
- GRIA1: green, (both monoallelic and biallelic; Intellectual developmental disorder, autosomal dominant 67, MIM# 619927; Intellectual developmental disorder, autosomal recessive 76, MIM# 619931) PMID:28628100 PMID:23033978
